GO term: cell morphogenesis
Species: Aspergillus nidulans FGSC A4
Database: Gene Ontology annotations
Description: The developmental process in which the size or shape of a cell is generated and organized.
Identifier: GO:0000902
Synonyms: cellular morphogenesis
Parent terms: is a anatomical structure morphogenesis
Child terms with annotated genes: unidimensional cell growth (6)
Aspect: biological process
Evidence codes: IBA biological aspect of ancestor; IEA electronic annotation; IMP mutant phenotype

Genes annotated directly (4):
- bud4 (protein bud4): acts upstream of or within, IMP PMID:22651396
- ANIA_00594 (putative cell morphogenesis protein (PAG1)): involved in, IBA; IEA
- ANIA_01359 (protein axl2): acts upstream of or within, IMP PMID:22651396
- dop1: acts upstream of or within, IMP PMID:10931277

Further genes annotated to more specific terms (6):
- ANIA_08842 (protein mid1)
- cch1 (calcium channel protein CCH1)
- csmA
- csmB (protein csmB)
- myoA
- pkcA (protein kinase C pkcA)
